Organism: Homo sapiens
Source: Rat Genome Database Pathway Ontology annotations
Evidence codes: EXP inferred from experiment

Genes annotated directly: EXP from SMPDB (13):
CMPK1 CTPS1 DCK DCTD NME1 NT5C RRM1 RRM2 RRM2B SLC28A1 SLC28A3 SLC29A1 TYMS

Pathway: gemcitabine pharmacodynamics pathway
The pathway of gemcitabine-target interaction and of the biochemical or physiological responses to drug. Gemcitabine is a cytidine analogue that is administered as a prodrug for the treatment of certain types of cancer. The diphosphate form is an inhibitor of ribonucleotide reductases, essential enzymes of deoxyribonucleotide synthesis. Genetic variations can cause differences in the response of the organism to the drug.
Identifier: PW:0000760
Parent terms: is a gemcitabine pathway
